Organism: Homo sapiens
Source: Gene Ontology annotations
Aspect: molecular function
Evidence codes: IDA direct assay; IEA electronic annotation

Genes annotated directly (5):
- AQP1 (aquaporin 1 (Colton blood group)): enables, IDA PMID:11914159; IDA PMID:12172703; IDA PMID:12766090; IDA PMID:14561230; 6 more
- AQP2 (aquaporin 2): enables, IDA PMID:8584435; IDA PMID:9321919
- SLC14A1 (solute carrier family 14 member 1 (Kidd blood group)): enables, IEA
- SLC4A11 (solute carrier family 4 member 11): enables, IDA PMID:23813972; IDA PMID:31273259
- SLC5A1 (solute carrier family 5 member 1): enables, IDA PMID:14695256; IDA PMID:26945065; IDA PMID:34880492

Further genes annotated to more specific terms (13):
- AQP10 (aquaporin 10)
- AQP11 (aquaporin 11)
- AQP12A (aquaporin 12A)
- AQP12B (aquaporin 12B)
- AQP3 (aquaporin 3 (Gill blood group))
- AQP4 (aquaporin 4)
- AQP5 (aquaporin 5)
- AQP6 (aquaporin 6)
- AQP7 (aquaporin 7)
- AQP7B (aquaporin 7B)
- AQP8 (aquaporin 8)
- AQP9 (aquaporin 9)
- MIP (major intrinsic protein of lens fiber)

GO term: water transmembrane transporter activity
Enables the transfer of water (H2O) from one side of a membrane to the other.
Identifier: GO:0005372
Parent terms: is a transmembrane transporter activity
Child terms with annotated genes: water channel activity (15)
